MINAR1 (Homo sapiens): relations recorded in curated interaction databases

MINAR1 interacts with CERT1 (IntAct/BioGRID) [PMID 32296183]; CINP (IntAct/BioGRID) [PMID 32296183]; PDCD10 (IntAct/BioGRID) [PMID 32296183]; SEC22A (IntAct/BioGRID) [PMID 32296183]; SEC23A (IntAct/BioGRID) [PMID 32296183]; TMEM201 (IntAct/BioGRID) [PMID 32296183]; TRAF3IP3 (IntAct/BioGRID) [PMID 32296183]; VIRMA (BioGRID) [PMID 29507755].